Disease: Cornelia de Lange syndrome 5
Species: Saccharomyces cerevisiae S288C
Database: Alliance of Genome Resources disease annotations
Description: A Cornelia de Lange syndrome that has material basis in by mutation in the HDAC8 gene on chromosome Xq13.
Identifier: DOID:0080509
Synonyms: CDLS5; HDAC8-RELATED CONDITION
Parent terms: is a X-linked dominant disease; is a Cornelia de Lange syndrome
Evidence codes: IEA electronic annotation

Associated genes (1):
- HOS1 (histone deacetylase): implicated via orthology, IEA based on HDAC8 (Hsa), Hdac8 (Mmu)
